NONMMUG017494
Mus musculus, miEAA, NPInter mature

microRNAs (20):
mmu-miR-1961, mmu-miR-33-5p, mmu-miR-425-5p, mmu-miR-7670-3p, mmu-miR-882, mmu-miR-3473a, mmu-miR-670-3p, mmu-miR-204-5p, mmu-miR-431-5p, mmu-miR-182-5p, mmu-miR-489-3p, mmu-miR-140-5p, mmu-miR-98-5p, mmu-miR-185-5p, mmu-miR-382-5p, mmu-miR-876-5p, mmu-miR-96-5p, mmu-miR-196a-5p, mmu-miR-211-5p, mmu-miR-196b-5p
